blastocyst formation (GO:0001825)
Homo sapiens, miEAA, GO Annotations indirect mature

microRNAs (5):
- hsa-let-7b-5p
- hsa-miR-10a-5p
- hsa-miR-30a-5p
- hsa-miR-7-5p
- hsa-miR-98-5p
